GATA4 (GATA binding protein 4)
Homo sapiens, ChEA3 tissue library, fibroblast

Content: genes co-expressed with the factor in samples of this tissue

Co-expressed genes (300):
SOX17, RP11-40A7.2, FOXA2, DIO3, CCKBR, CLVS2, CXCR4, EOMES, COL9A2, RASSF10, HTR1E, SORCS1, KEL, GATA6, EVX1, FZD5, FAM184A, ALPK3, MMP15, CALCR, APOE, AMHR2, IHH, GATA3, FGFR3,
DACT2, COL4A6, B4GALNT3, SEMA3E, OTX2, LRRC37A12P, SLCO2A1, FGF17, KRT8, SHISAL2B, SLC2A3, ITLN2, VWF, ENTREP2, NALF2, EDA, MARCHF11, NOTUM, PIK3R5, LEFTY1, CAMSAP3, ROR2, TRABD2B, LEFTY2, TMEM121B,
SLC5A9, CNGA4, KCNH8, SFRP5, MYO3A, PLPPR3, ARHGEF16, LHX1, KLHL14, CER1, APOC1, FBN3, LAMA1, CPSF1P1, TBX20, VWFP1, GSC, DLK1, ANKRD6, RAB17, CYP4X1, GRIK3, SP5, RP11-53M11.5, CNTNAP2,
NUDT4, FOXJ1, RP11-415I12.2, COL2A1, CCDC177, RPRM, COL6A4P2, LAPTM4B, NPPB, TSPEAR, MNX1, MACROH2A2, BMP7, PLXNA2, TRPM2, GTF2IP4, COL23A1, COL9A3, WFDC2, RP11-655M14.4, CABS1, SHC2, TMEM150C, PDE10A, PTPN5,
KCNK12, COL4A4, LRRC3, MERTK, MYL7, ARHGAP40, FZD8, FZD4, CTSV, RTN4RL1, SEZ6L, PLCXD3, MYRF, BPIFA1, EFNA2, COCH, AGL, FGD6, LLNLF-173C4.1, AQP5, SOFU1, SMAD6, TMC6, FAM222A, LGR5,
EPCAM, LRIG3, TNFRSF11A, GJA4, FGFR4, KLF8, CYP26A1, TYRO3, RP11-757F18.3, CAPN13, PREX1, SEMA3G, CLTRN, DSCAM, NMNAT1P3, CTB-167G5.7, C7, ZIC3, OVCH2, ARSL, SSBP3, COL18A1, NXF2, ERBB4, PKP2,
TUBBP5, GATA5, FOXI1, PRTG, PPM1H, BAHCC1, C5, PPFIBP2, GATM, SLC25A29, SERPINA3, C2CD4C, FREM1, FLRT3, C1QTNF1, PRAG1, NPY5R, COL22A1, JAKMIP1, CFH, S100A14, FRZB, STAG3, CUX2, PNMA2,
CD244, LLGL2, KIF12, NBPF12, CLSTN3, ATP12A, TMEFF1, CAMKK2, NODAL, WT1, STXBP2, SYNPO, LSR, MYH13, C3, MYORG, CELSR1, MYH10, BMX, NDRG4, ATP11A, CRB3, KRT8P1, ALDH1A2, PGM1,
VCAN, MTND5P1, FCER1A, CDH2, SLC34A2, ABCA8, TMEM132C, TMEM88, COL4A3, ZSWIM5, EMID1, TLE2, PCDH10, KIT, C6, PLXNA4, VRTN, BAMBI, MEX3A, ACVR1B, CGNL1, ZIC2, CDH5, PAQR9, MATN3,
TCF15, DAPK1, IQCF5, SEMA4C, RP13-346H10.2, CD200, P3H2, ARHGAP4, TOMM20, TRIM17, GPC4, ZNF117, SMO, PBX2, MCC, VANGL2, LAMA5, GPR158, PGGHG, LRRN4, VIPR1, MARCKSL1, PKHD1L1, RNF44, GRB10,
TMEM229A, GNAL, ELAPOR2, GALNT17, CPD, VAMP8, ATP1A1, WFIKKN1, HIC2, BCR, TMEM63A, FOXA3, MAGEB17, ITGA9, CMTM4, BMP6, LAMA2, COL4A1, TSPAN8, CHST1, DMTN, PODXL, POLE, TMC3, SRPX,
NFIB, DENND1C, LGALS12, FSCN1, LRIT3, PITX2, SACK1H, ELOVL2, SLC7A5, OVOL2, PRIMA1, SH3RF2, PCDHB5, MELTF, KRT8P7, NECTIN2, SPRY1, ZAP70, KB-1269D1.8, ZBTB45P2, ZNF48, LRATD2, ZBED10P, COL4A2, INPP4A
